Compounds and their targets, Probes & Drugs
Organism: Homo sapiens

PD083644: CYP11B1 (biochemical pActivity 5.53; cellular pActivity 6.05); CYP11B2 (biochemical pActivity 7.82; cellular pActivity 7.82)
PD181204: CYP11B1 (biochemical pActivity 5.57); CYP11B2 (biochemical pActivity 6.61); CYP19A1 (biochemical pActivity 5.12)
PD180542: CYP11B1 (biochemical pActivity 5.58)
PD182014: CYP11B1 (biochemical pActivity 5.58); CYP11B2 (biochemical pActivity 7.62); CYP19A1 (biochemical pActivity 5.47)
PD180759: CYP11B1 (biochemical pActivity 5.61); CYP11B2 (biochemical pActivity 8.0)
(Rac)-CIN-107: CYP11B1 (biochemical pActivity 5.63; cellular pActivity 5.62); CYP11B2 (biochemical pActivity 7.52; cellular pActivity 7.52)
PD180815: CYP11B1 (biochemical pActivity 5.79)
PD180545: CYP11B1 (biochemical pActivity 5.82)
PD179614: CYP11B1 (biochemical pActivity 5.88; cellular pActivity 5.98); CYP19A1 (biochemical pActivity 5.55); CYP11B2 (biochemical pActivity 7.42; cellular pActivity 7.42)
Baxdrostat: CYP11B1 (biochemical pActivity 6.01; cellular pActivity 6.01); CYP11B2 (inhibitor; biochemical pActivity 7.89; cellular pActivity 7.85)
PD181216: CYP11B1 (biochemical pActivity 6.02); CYP11B2 (biochemical pActivity 7.57); CYP19A1 (biochemical pActivity 5.01)
PD182229: CYP11B1 (biochemical pActivity 6.03); CYP19A1 (biochemical pActivity 4.89); CYP11B2 (biochemical pActivity 7.75)
PD181423: CYP11B1 (biochemical pActivity 6.05); CYP11B2 (biochemical pActivity 7.96); CYP19A1 (biochemical pActivity 5.69)
PD179043: CYP11B1 (biochemical pActivity 6.06; cellular pActivity 5.84); CYP11B2 (biochemical pActivity 7.87; cellular pActivity 7.88)
PD179034: CYP11B1 (biochemical pActivity 6.07); CYP11B2 (biochemical pActivity 6.66; cellular pActivity 6.66)
PD180755: CYP11B1 (biochemical pActivity 6.18)
PD181184: CYP11B1 (biochemical pActivity 6.18); CYP19A1 (biochemical pActivity 6.64); CYP11B2 (biochemical pActivity 7.51)
PD178890: CYP11B1 (biochemical pActivity 6.2; cellular pActivity 6.2); CYP11B2 (cellular pActivity 6.48)
PD182015: CYP11B1 (biochemical pActivity 6.32); CYP19A1 (biochemical pActivity 5.44); CYP11B2 (biochemical pActivity 7.25)
PD181730: CYP11B1 (biochemical pActivity 6.38); CYP11B2 (biochemical pActivity 6.1); CYP17A1 (biochemical pActivity 6.19)
PD129519: CYP11B1 (biochemical pActivity 6.43); CYP19A1 (biochemical pActivity 5.47); CYP11B2 (biochemical pActivity 8.43; cellular pActivity 8.24)
PD181205: CYP11B1 (biochemical pActivity 6.51); CYP11B2 (biochemical pActivity 8.15); CYP19A1 (biochemical pActivity 5.59)
PD182017: CYP11B1 (biochemical pActivity 6.52); CYP11B2 (biochemical pActivity 7.44); CYP19A1 (biochemical pActivity 5.7)
PD181183: CYP11B1 (biochemical pActivity 6.52); CYP19A1 (biochemical pActivity 6.89); CYP11B2 (biochemical pActivity 8.05)
PD181206: CYP11B1 (biochemical pActivity 6.9); CYP19A1 (biochemical pActivity 5.6); CYP11B2 (biochemical pActivity 7.96)
PD129521: CYP11B1 (biochemical pActivity 7.57); CYP19A1 (biochemical pActivity 5.13); CYP11B2 (biochemical pActivity 8.22)
PD216869: CYP11B1 (cellular pActivity 4.61); CYP11B2 (cellular pActivity 6.84)
PD180796: CYP11B1 (cellular pActivity 4.87); CYP11B2 (cellular pActivity 6.81)
PD217244: CYP11B1 (cellular pActivity 4.99); CYP11B2 (cellular pActivity 6.78)
PD182414: CYP11B1 (cellular pActivity 5.05); CYP11B2 (cellular pActivity 7.03)
PD217276: CYP11B1 (cellular pActivity 5.12); CYP11B2 (cellular pActivity 6.72)
PD217039: CYP11B1 (cellular pActivity 5.23); CYP11B2 (cellular pActivity 7.27)
PD181173: CYP11B1 (cellular pActivity 5.55); CYP11B2 (cellular pActivity 8.11)
PD180953: CYP11B1 (cellular pActivity 5.7); CYP11B2 (cellular pActivity 7.54)
PD180991: CYP11B1 (cellular pActivity 5.98); CYP11B2 (cellular pActivity 8.15)
PD180867: CYP11B1 (cellular pActivity 6.02); CYP11B2 (cellular pActivity 6.81)
PD181821: CYP11B1 (cellular pActivity 6.07); CYP11B2 (cellular pActivity 8.51)
PD180865: CYP11B1 (cellular pActivity 6.19); CYP11B2 (cellular pActivity 7.28)
PD183181: CYP11B1 (cellular pActivity 6.28); CYP11B2 (cellular pActivity 7.92)
PD178981: CYP11B1 (cellular pActivity 6.32); CYP11B2 (cellular pActivity 7.21)
